Set: TNNC2
Species: Homo sapiens
Database: Harmonizome dataset Pathway Commons Protein-Protein Interactions
Description: troponin C type 2 (fast). Troponin (Tn), a key protein complex in the regulation of striated muscle contraction, is composed of 3 subunits. The Tn-I subunit inhibits actomyosin ATPase, the Tn-T subunit binds tropomyosin and Tn-C, while the Tn-C subunit binds calcium and overcomes the inhibitory action of the troponin complex on actin filaments. The protein encoded by this gene is the Tn-C subunit. [provided by RefSeq, Jul 2008] (NCBI Entrez Gene Database, 7125)
Link: http://www.ncbi.nlm.nih.gov/gene/7125
Set type: interacting protein
Association: protein-protein associations from low-throughput or high-throughput protein-protein interaction data
Measurement: association by data aggregation

Genes (69):
- HTR3B (5-hydroxytryptamine receptor 3B)
- TRPV1 (transient receptor potential cation channel subfamily V member 1)
- TRPV5 (transient receptor potential cation channel subfamily V member 5)
- CATSPERB (catsper channel auxiliary subunit beta)
- CACNA1B (calcium voltage-gated channel subunit alpha1 B)
- CACNA1A (calcium voltage-gated channel subunit alpha1 A)
- MCOLN3 (mucolipin TRP cation channel 3)
- HTR3A (5-hydroxytryptamine receptor 3A)
- CATSPERD (catsper channel auxiliary subunit delta)
- ITPR2 (inositol 1,4,5-trisphosphate receptor type 2)
- CACNA1E (calcium voltage-gated channel subunit alpha1 E)
- ORAI1 (ORAI calcium release-activated calcium modulator 1)
- TRPV3 (transient receptor potential cation channel subfamily V member 3)
- CACNA2D2 (calcium voltage-gated channel auxiliary subunit alpha2delta 2)
- RYR3 (ryanodine receptor 3)
- ATP2B3 (ATPase plasma membrane Ca2+ transporting 3)
- CATSPER2 (cation channel sperm associated 2)
- TRPM3 (transient receptor potential cation channel subfamily M member 3)
- TPCN2 (two pore segment channel 2)
- P2RX1 (purinergic receptor P2X 1)
- CATSPER4 (cation channel sperm associated 4)
- RYR1 (ryanodine receptor 1)
- FKBP1B (FKBP prolyl isomerase 1B)
- TRPC5 (transient receptor potential cation channel subfamily C member 5)
- ATP2B1 (ATPase plasma membrane Ca2+ transporting 1)
- STIM1 (stromal interaction molecule 1)
- TRPC3 (transient receptor potential cation channel subfamily C member 3)
- CATSPER3 (cation channel sperm associated 3)
- CACNA1D (calcium voltage-gated channel subunit alpha1 D)
- CNGB1 (cyclic nucleotide gated channel subunit beta 1)
- TRPM1 (transient receptor potential cation channel subfamily M member 1)
- CACNA2D3 (calcium voltage-gated channel auxiliary subunit alpha2delta 3)
- CATSPER1 (cation channel sperm associated 1)
- TRPC1 (transient receptor potential cation channel subfamily C member 1)
- RYR2 (ryanodine receptor 2)
- TRDN (triadin)
- CACNB2 (calcium voltage-gated channel auxiliary subunit beta 2)
- CACNG2 (calcium voltage-gated channel auxiliary subunit gamma 2)
- CLIC2 (CLIC family member 2)
- TRPC4 (transient receptor potential cation channel subfamily C member 4)
- CNGA1 (cyclic nucleotide gated channel subunit alpha 1)
- TNNI2 (troponin I2, fast skeletal type)
- CACNB3 (calcium voltage-gated channel auxiliary subunit beta 3)
- TRPM7 (transient receptor potential cation channel subfamily M member 7)
- SRI (sorcin)
- MCOLN2 (mucolipin TRP cation channel 2)
- MCOLN1 (mucolipin TRP cation channel 1)
- TRPV6 (transient receptor potential cation channel subfamily V member 6)
- ATP2B2 (ATPase plasma membrane Ca2+ transporting 2)
- TRPV4 (transient receptor potential cation channel subfamily V member 4)
- TPCN1 (two pore segment channel 1)
- CACNA1C (calcium voltage-gated channel subunit alpha1 C)
- TRPC7 (transient receptor potential cation channel subfamily C member 7)
- ITPR1 (inositol 1,4,5-trisphosphate receptor type 1)
- TRPM8 (transient receptor potential cation channel subfamily M member 8)
- HTR3C (5-hydroxytryptamine receptor 3C)
- HTR3D (5-hydroxytryptamine receptor 3D)
- TRPV2 (transient receptor potential cation channel subfamily V member 2)
- CATSPERG (catsper channel auxiliary subunit gamma)
- CACNB1 (calcium voltage-gated channel auxiliary subunit beta 1)
- CACNB4 (calcium voltage-gated channel auxiliary subunit beta 4)
- TRPC4AP (transient receptor potential cation channel subfamily C member 4 associated protein)
- ITPR3 (inositol 1,4,5-trisphosphate receptor type 3)
- TRPA1 (transient receptor potential cation channel subfamily A member 1)
- TRPM2 (transient receptor potential cation channel subfamily M member 2)
- CACNG4 (calcium voltage-gated channel auxiliary subunit gamma 4)
- TRPC6 (transient receptor potential cation channel subfamily C member 6)
- ATP2B4 (ATPase plasma membrane Ca2+ transporting 4)
- TRPM6 (transient receptor potential cation channel subfamily M member 6)
